# basic amino acid transmembrane transporter activity

Organism: Rattus norvegicus
Source: Gene Ontology annotations
Aspect: molecular function
Evidence codes: IBA biological aspect of ancestor; IDA direct assay; IEA electronic annotation; ISO sequence orthology; ISS sequence or structural similarity; TAS traceable author statement

Enables the transfer of basic amino acids from one side of a membrane to the other. Basic amino acids have side chains with a positive charge at pH 7.3.

Genes annotated directly (6):
- Slc7a7 (solute carrier family 7 member 7): enables, IBA; IEA; ISO
- Slc7a6 (solute carrier family 7 member 6): enables, ISO
- Slc66a1 (solute carrier family 66 member 1): enables, IDA PMID:23169667; IEA
- Slc7a3 (solute carrier family 7 member 3): enables, IDA PMID:9079705; ISO
- Slc25a29 (solute carrier family 25 member 29): enables, ISS; IEA; ISO
- Slc7a1 (solute carrier family 7 member 1): enables, TAS PMID:8939918; ISO

Further genes annotated to more specific terms (13):
- Slc15a4 (solute carrier family 15 member 4)
- Slc22a2 (solute carrier family 22 member 2)
- Slc25a15 (solute carrier family 25 member 15)
- Slc25a2 (solute carrier family 25 member 2)
- Slc38a3 (solute carrier family 38, member 3)
- Slc38a4 (solute carrier family 38, member 4)
- Slc38a5 (solute carrier family 38, member 5)
- Slc38a9 (solute carrier family 38, member 9)
- Slc47a1 (solute carrier family 47 member 1)
- Slc7a2 (solute carrier family 7 member 2)
- Slc7a3l1 (solute carrier family 7 member 3 like 1)
- Slc7a9 (solute carrier family 7 member 9)
- Tmem44 (transmembrane protein 44)

Identifier: GO:0015174
Synonyms: basic amino acid permease activity
Parent terms: is a amino acid transmembrane transporter activity
Child terms with annotated genes: high-affinity basic amino acid transmembrane transporter activity (2); L-histidine transmembrane transporter activity (5); L-lysine transmembrane transporter activity (10); L-arginine transmembrane transporter activity (16); low-affinity basic amino acid transmembrane transporter activity (1); broad specificity neutral L-amino acid:basic L-amino acid antiporter activity (1)
